Organism: Homo sapiens
Source: Human Phenotype Ontology gene annotations

Genes with this phenotype in their diseases (2):
- HEPACAM (hepatic and glial cell adhesion molecule): Macrocephaly-intellectual disability-autism syndrome (ORPHA:210548, very rare)
- PTEN (phosphatase and tensin homolog): Macrocephaly-intellectual disability-autism syndrome (ORPHA:210548, very rare)

Phenotype: Lymphoid nodular hyperplasia
Lymphoid nodular hyperplasia (LNH) of the terminal ileum and colon has been considered a mucosal response to nonspecific stimuli, most often infections, and consequently has been regarded as a pathophysiologic phenomenon during infancy and childhood. LNH can be ascertained by colonoscopy, whereby a lymphoid nodule is defined as an extruding follicle with a diameter of not more than 2 mm, and LNH is defined as a cluster of not more than 10 of such extruding lymphoid nodules (see Figure 1 of PMID:17368236).
Identifier: HP:0032203
Synonyms: Lymphonodular hyperplasia of the colon
Parent terms: is a Abnormal large intestine morphology
